interleukin-5 receptor binding
Mus musculus, Gene Ontology annotations

Binding to an interleukin-5 receptor.

Identifier: GO:0005137
Parent terms: is a cytokine receptor binding; is a growth factor receptor binding
Aspect: molecular function
Evidence codes: IEA electronic annotation; IMP mutant phenotype; ISO sequence orthology

Genes annotated directly (2):
- Il5 (interleukin 5): enables, IEA; ISO
- Sdcbp (syndecan binding protein): enables, IMP PMID:11498591
